Organism: Homo sapiens
Source: Probes & Drugs

Targets (5):
- ADRA2C (adrenoceptor alpha 2C): biochemical pActivity 6.29
- HTR2A (5-hydroxytryptamine receptor 2A): biochemical pActivity 6.09
- ADRA2B (adrenoceptor alpha 2B): biochemical pActivity 6.29
- HTR2C (5-hydroxytryptamine receptor 2C): biochemical pActivity 5.32
- ADRA2A (adrenoceptor alpha 2A): biochemical pActivity 6.29

Compound: PD179127
